NKX2-5
Homo sapiens, miEAA, TransmiR Transcription factors precursor

microRNAs (6):
hsa-mir-143, hsa-mir-145, hsa-mir-17, hsa-mir-18a, hsa-mir-19a, hsa-mir-20a
